Regulation of lipolysis in adipocytes
Homo sapiens, miEAA, KEGG mature

microRNAs (837):
hsa-miR-548an hsa-miR-4753-3p hsa-miR-665 hsa-miR-4446-3p hsa-miR-3651 hsa-miR-375-3p hsa-miR-3529-5p hsa-miR-6851-5p hsa-miR-190a-3p hsa-miR-219b-5p hsa-miR-5010-3p hsa-miR-875-3p hsa-miR-6794-5p hsa-miR-2277-3p hsa-miR-8079 hsa-miR-6833-3p hsa-miR-19b-3p hsa-miR-212-5p hsa-miR-4701-5p hsa-miR-6816-5p hsa-miR-6722-3p hsa-miR-676-5p hsa-miR-1468-3p hsa-miR-320d hsa-miR-7108-3p
hsa-miR-6742-3p hsa-miR-708-5p hsa-miR-607 hsa-miR-4643 hsa-miR-3921 hsa-miR-889-3p hsa-miR-569 hsa-miR-6836-5p hsa-miR-1245a hsa-miR-4777-3p hsa-miR-215-3p hsa-miR-4697-5p hsa-miR-520c-3p hsa-miR-874-3p hsa-miR-1296-5p hsa-miR-501-5p hsa-miR-4299 hsa-miR-3190-5p hsa-miR-8485 hsa-miR-519d-3p hsa-miR-30c-2-3p hsa-miR-4750-3p hsa-miR-4479 hsa-miR-192-5p hsa-miR-6824-3p
hsa-miR-8070 hsa-miR-4684-5p hsa-miR-151b hsa-miR-302f hsa-miR-3973 hsa-miR-4797-5p hsa-miR-424-5p hsa-miR-3978 hsa-miR-564 hsa-miR-6811-3p hsa-miR-5683 hsa-miR-3606-3p hsa-miR-4482-5p hsa-miR-4789-5p hsa-miR-3944-5p hsa-miR-5580-3p hsa-miR-2277-5p hsa-miR-922 hsa-miR-3132 hsa-miR-3678-5p hsa-miR-548d-5p hsa-miR-197-5p hsa-miR-548bb-5p hsa-miR-15a-5p hsa-miR-6804-5p
hsa-miR-612 hsa-miR-29b-3p hsa-miR-199a-3p hsa-miR-6825-5p hsa-miR-412-3p hsa-miR-432-5p hsa-miR-3652 hsa-miR-302a-3p hsa-miR-30e-3p hsa-miR-520f-3p hsa-miR-146a-3p hsa-miR-29a-3p hsa-miR-422a hsa-miR-105-5p hsa-miR-518a-5p hsa-miR-374a-3p hsa-miR-548i hsa-miR-548x-5p hsa-miR-4480 hsa-miR-550a-5p hsa-miR-548h-5p hsa-miR-744-5p hsa-miR-8072 hsa-miR-23a-3p hsa-miR-548am-5p
hsa-miR-431-5p hsa-miR-6779-5p hsa-miR-5047 hsa-miR-3201 hsa-miR-4693-3p hsa-miR-30e-5p hsa-miR-7845-5p hsa-miR-297 hsa-miR-1249-5p hsa-miR-6516-5p hsa-miR-10b-5p hsa-miR-125a-5p hsa-miR-3937 hsa-miR-5088-3p hsa-miR-379-5p hsa-miR-519d-5p hsa-miR-887-5p hsa-miR-3180-3p hsa-miR-7844-5p hsa-miR-122b-3p hsa-miR-6890-5p hsa-miR-1343-3p hsa-miR-4274 hsa-miR-4423-5p hsa-miR-651-3p
hsa-miR-4793-5p hsa-miR-1271-3p hsa-miR-4526 hsa-miR-320a-3p hsa-miR-495-3p hsa-miR-4725-5p hsa-miR-6890-3p hsa-miR-3929 hsa-miR-1253 hsa-miR-506-3p hsa-miR-6817-3p hsa-miR-181b-5p hsa-miR-3116 hsa-miR-4433a-3p hsa-miR-455-5p hsa-miR-1273h-5p hsa-miR-2861 hsa-miR-7856-5p hsa-miR-4689 hsa-miR-4530 hsa-miR-4649-3p hsa-miR-486-5p hsa-miR-124-3p hsa-miR-200c-3p hsa-miR-500a-3p
hsa-miR-4639-3p hsa-miR-5089-5p hsa-miR-5007-5p hsa-miR-1827 hsa-miR-1910-3p hsa-let-7f-2-3p hsa-miR-6787-5p hsa-miR-3173-5p hsa-miR-3943 hsa-miR-2467-3p hsa-miR-3665 hsa-miR-1228-5p hsa-miR-93-5p hsa-miR-6878-5p hsa-miR-146a-5p hsa-miR-423-3p hsa-miR-302c-3p hsa-miR-507 hsa-miR-6873-5p hsa-miR-342-5p hsa-miR-7114-3p hsa-miR-4728-5p hsa-miR-191-5p hsa-miR-466 hsa-miR-646
hsa-miR-4770 hsa-miR-326 hsa-miR-548av-5p hsa-miR-4676-3p hsa-miR-1-3p hsa-miR-3660 hsa-miR-1343-5p hsa-miR-490-5p hsa-miR-663a hsa-miR-199a-5p hsa-miR-186-5p hsa-miR-6728-3p hsa-miR-136-5p hsa-miR-96-5p hsa-miR-575 hsa-miR-6788-5p hsa-miR-324-3p hsa-miR-628-5p hsa-miR-379-3p hsa-miR-3680-3p hsa-miR-450b-5p hsa-miR-4682 hsa-miR-1225-3p hsa-miR-625-5p hsa-miR-451a
hsa-miR-5591-3p hsa-miR-425-3p hsa-miR-6818-5p hsa-miR-302b-3p hsa-miR-3124-3p hsa-miR-107 hsa-miR-744-3p hsa-miR-3616-3p hsa-miR-3196 hsa-miR-6780a-5p hsa-miR-4317 hsa-miR-1305 hsa-miR-3183 hsa-miR-7977 hsa-miR-6867-5p hsa-miR-7106-5p hsa-miR-4262 hsa-miR-3120-5p hsa-miR-622 hsa-miR-7855-5p hsa-miR-6876-3p hsa-miR-891a-3p hsa-miR-519e-5p hsa-miR-5004-5p hsa-miR-624-3p
hsa-miR-6861-5p hsa-miR-20b-5p hsa-miR-608 hsa-miR-4662a-5p hsa-miR-6808-5p hsa-miR-3675-3p hsa-miR-122b-5p hsa-miR-3689c hsa-miR-6513-5p hsa-miR-619-5p hsa-miR-658 hsa-miR-556-5p hsa-miR-4776-3p hsa-miR-181c-5p hsa-miR-660-3p hsa-miR-3177-3p hsa-miR-593-5p hsa-miR-132-3p hsa-miR-603 hsa-miR-2113 hsa-miR-558 hsa-miR-3689b-3p hsa-miR-6875-5p hsa-miR-148b-3p hsa-miR-4794
hsa-miR-5695 hsa-miR-6840-3p hsa-miR-3913-3p hsa-miR-5582-5p hsa-miR-151a-5p hsa-miR-335-5p hsa-miR-20a-5p hsa-miR-7114-5p hsa-miR-7113-3p hsa-miR-376b-3p hsa-miR-361-5p hsa-miR-888-3p hsa-miR-4540 hsa-miR-10a-5p hsa-miR-301a-5p hsa-miR-4642 hsa-miR-3919 hsa-miR-92a-3p hsa-miR-548aj-5p hsa-miR-6727-3p hsa-miR-6882-3p hsa-miR-626 hsa-miR-6798-5p hsa-miR-4288 hsa-miR-503-5p
hsa-miR-184 hsa-miR-378e hsa-miR-33a-5p hsa-miR-520b-3p hsa-miR-654-3p hsa-miR-1185-1-3p hsa-miR-6833-5p hsa-miR-1910-5p hsa-miR-5186 hsa-miR-365a-3p hsa-miR-6791-3p hsa-miR-185-5p hsa-miR-4659b-3p hsa-miR-504-3p hsa-miR-4675 hsa-miR-6893-5p hsa-miR-6880-5p hsa-miR-548k hsa-miR-4756-3p hsa-miR-450a-1-3p hsa-miR-19a-3p hsa-miR-6879-3p hsa-miR-6799-5p hsa-miR-1976 hsa-miR-8083
hsa-miR-4749-5p hsa-miR-708-3p hsa-miR-205-5p hsa-miR-8055 hsa-miR-218-1-3p hsa-miR-4723-5p hsa-miR-8076 hsa-miR-548au-5p hsa-miR-3622b-3p hsa-miR-548s hsa-miR-296-3p hsa-miR-27b-5p hsa-miR-1252-3p hsa-miR-4478 hsa-miR-3131 hsa-miR-611 hsa-miR-29b-2-5p hsa-miR-487a-3p hsa-miR-544a hsa-miR-1236-3p hsa-miR-548aq-5p hsa-miR-4310 hsa-miR-429 hsa-miR-4699-5p hsa-miR-4651
hsa-miR-218-5p hsa-miR-548o-5p hsa-miR-4786-3p hsa-miR-193b-3p hsa-miR-181d-5p hsa-miR-3119 hsa-miR-548b-5p hsa-miR-148a-5p hsa-miR-3714 hsa-miR-6800-3p hsa-miR-4659a-3p hsa-miR-500b-3p hsa-miR-548ay-5p hsa-miR-6866-3p hsa-miR-548ab hsa-miR-6874-5p hsa-miR-369-5p hsa-miR-383-3p hsa-miR-455-3p hsa-miR-6838-3p hsa-miR-570-3p hsa-miR-1304-3p hsa-miR-483-3p hsa-miR-939-5p hsa-miR-6747-5p
hsa-miR-518c-5p hsa-miR-6073 hsa-miR-6786-3p hsa-miR-5089-3p hsa-miR-6737-5p hsa-miR-526b-3p hsa-miR-589-5p hsa-miR-3191-5p hsa-miR-129-5p hsa-miR-192-3p hsa-miR-223-5p hsa-miR-6134 hsa-miR-6785-5p hsa-miR-150-5p hsa-miR-3913-5p hsa-miR-4703-5p hsa-miR-25-5p hsa-miR-410-3p hsa-miR-550a-3-5p hsa-miR-520a-3p hsa-miR-6818-3p hsa-miR-6509-3p hsa-miR-6889-5p hsa-miR-6770-5p hsa-miR-3664-5p
hsa-miR-193a-5p hsa-miR-3671 hsa-miR-130b-5p hsa-miR-4664-5p hsa-miR-29b-1-5p hsa-miR-138-5p hsa-miR-200b-3p hsa-miR-4660 hsa-miR-4327 hsa-miR-4741 hsa-miR-378d hsa-miR-590-3p hsa-miR-652-3p hsa-miR-302e hsa-miR-301b-5p hsa-miR-7110-3p hsa-miR-23b-3p hsa-miR-527 hsa-miR-4753-5p hsa-miR-548a-5p hsa-miR-22-3p hsa-miR-5196-3p hsa-miR-6777-3p hsa-miR-505-3p hsa-miR-6499-3p
hsa-miR-32-5p hsa-miR-8062 hsa-miR-1207-3p hsa-miR-4659a-5p hsa-miR-3664-3p hsa-miR-3122 hsa-miR-18b-5p hsa-miR-4721 hsa-miR-4781-3p hsa-miR-511-3p hsa-miR-625-3p hsa-miR-559 hsa-miR-8077 hsa-miR-6088 hsa-miR-661 hsa-miR-634 hsa-miR-7847-3p hsa-miR-3175 hsa-miR-5189-5p hsa-miR-3922-5p hsa-miR-1295b-5p hsa-miR-4661-5p hsa-miR-1247-3p hsa-miR-5006-5p hsa-miR-374b-5p
hsa-miR-3942-5p hsa-miR-367-3p hsa-miR-4328 hsa-miR-4784 hsa-miR-27a-5p hsa-miR-4775 hsa-miR-6768-3p hsa-miR-214-5p hsa-miR-4768-5p hsa-miR-188-5p hsa-miR-6777-5p hsa-miR-548m hsa-miR-650 hsa-miR-7151-5p hsa-miR-6870-5p hsa-miR-6823-3p hsa-miR-92b-5p hsa-miR-484 hsa-miR-6515-5p hsa-miR-548l hsa-miR-4717-3p hsa-miR-128-3p hsa-miR-3135b hsa-miR-363-3p hsa-miR-106a-5p
hsa-miR-4539 hsa-miR-6787-3p hsa-miR-7111-5p hsa-miR-384 hsa-miR-548aw hsa-miR-146b-5p hsa-miR-940 hsa-miR-1288-5p hsa-miR-6515-3p hsa-miR-892c-3p hsa-miR-3065-3p hsa-miR-4683 hsa-miR-6812-5p hsa-let-7b-5p hsa-miR-4717-5p hsa-miR-1909-3p hsa-miR-3150b-3p hsa-miR-203a-3p hsa-miR-6764-3p hsa-miR-548c-3p hsa-let-7a-5p hsa-miR-1185-2-3p hsa-miR-30a-5p hsa-miR-382-3p hsa-miR-186-3p
hsa-miR-4685-3p hsa-miR-3160-5p hsa-miR-6783-3p hsa-miR-6832-3p hsa-miR-133b hsa-miR-496 hsa-miR-3976 hsa-miR-3692-3p hsa-miR-378a-3p hsa-miR-6072 hsa-miR-497-5p hsa-miR-6826-3p hsa-miR-338-3p hsa-miR-4732-5p hsa-miR-557 hsa-miR-3166 hsa-miR-7156-3p hsa-miR-378b hsa-miR-18a-3p hsa-miR-4524b-5p hsa-miR-4735-5p hsa-miR-101-3p hsa-miR-6847-3p hsa-miR-4782-5p hsa-miR-6873-3p
hsa-miR-4430 hsa-miR-6514-3p hsa-miR-211-5p hsa-miR-4692 hsa-miR-30b-5p hsa-miR-3149 hsa-miR-3960 hsa-miR-6884-5p hsa-miR-18a-5p hsa-miR-935 hsa-miR-548as-5p hsa-miR-409-3p hsa-miR-7-5p hsa-miR-4324 hsa-miR-7846-3p hsa-miR-3190-3p hsa-miR-548w hsa-miR-362-3p hsa-miR-6128 hsa-miR-4448 hsa-miR-6827-5p hsa-miR-1299 hsa-miR-6769b-3p hsa-miR-6794-3p hsa-miR-2054
hsa-miR-6500-5p hsa-miR-6886-3p hsa-miR-6829-3p hsa-miR-148a-3p hsa-miR-520d-3p hsa-miR-100-5p hsa-miR-221-3p hsa-miR-4514 hsa-miR-452-5p hsa-miR-6734-3p hsa-miR-6132 hsa-miR-6131 hsa-let-7g-5p hsa-miR-4519 hsa-miR-329-3p hsa-miR-4755-3p hsa-miR-1912-3p hsa-miR-4318 hsa-miR-764 hsa-miR-3926 hsa-miR-330-5p hsa-miR-7154-3p hsa-miR-548g-5p hsa-miR-516b-5p hsa-miR-143-3p
hsa-miR-1292-3p hsa-miR-7158-3p hsa-miR-520g-3p hsa-miR-515-5p hsa-miR-494-3p hsa-miR-532-3p hsa-miR-4722-3p hsa-miR-6761-5p hsa-miR-4757-3p hsa-miR-4537 hsa-miR-33b-5p hsa-miR-143-5p hsa-miR-30c-5p hsa-miR-6747-3p hsa-miR-6506-5p hsa-miR-378c hsa-miR-6807-5p hsa-miR-6758-5p hsa-miR-513c-3p hsa-miR-377-5p hsa-miR-5590-5p hsa-miR-5571-5p hsa-miR-520e-3p hsa-miR-6746-5p hsa-miR-583
hsa-miR-199b-3p hsa-miR-1246 hsa-miR-3200-5p hsa-miR-152-3p hsa-miR-7976 hsa-miR-4469 hsa-miR-331-3p hsa-miR-5011-5p hsa-miR-6838-5p hsa-miR-6503-3p hsa-miR-548ap-5p hsa-miR-4676-5p hsa-miR-30d-3p hsa-miR-6765-3p hsa-miR-938 hsa-miR-4650-3p hsa-miR-4488 hsa-miR-409-5p hsa-miR-552-3p hsa-miR-4708-5p hsa-miR-7162-3p hsa-miR-6799-3p hsa-miR-1202 hsa-miR-373-3p hsa-miR-181a-5p
hsa-miR-4789-3p hsa-miR-7112-5p hsa-miR-541-5p hsa-miR-320b hsa-miR-4277 hsa-miR-3972 hsa-miR-6856-5p hsa-miR-4319 hsa-miR-145-5p hsa-miR-3689a-3p hsa-miR-212-3p hsa-miR-4716-3p hsa-miR-6511a-5p hsa-miR-6875-3p hsa-miR-4329 hsa-miR-7111-3p hsa-miR-3612 hsa-miR-4724-5p hsa-miR-4680-5p hsa-miR-135a-5p hsa-miR-125a-3p hsa-miR-6730-3p hsa-miR-3189-3p hsa-miR-6771-5p hsa-miR-4768-3p
hsa-miR-23c hsa-miR-1229-5p hsa-miR-340-5p hsa-miR-3157-3p hsa-miR-4722-5p hsa-miR-6819-5p hsa-miR-548y hsa-miR-137-3p hsa-miR-718 hsa-miR-655-5p hsa-miR-8067 hsa-miR-3663-5p hsa-miR-3910 hsa-miR-30c-1-3p hsa-miR-32-3p hsa-miR-548c-5p hsa-miR-17-5p hsa-miR-3689d hsa-let-7e-5p hsa-miR-562 hsa-miR-378f hsa-miR-4659b-5p hsa-miR-877-3p hsa-miR-544b hsa-miR-15b-5p
hsa-miR-9500 hsa-miR-1303 hsa-miR-636 hsa-miR-7153-5p hsa-miR-6860 hsa-miR-4257 hsa-miR-3667-3p hsa-miR-122-5p hsa-miR-1277-5p hsa-miR-302d-3p hsa-miR-206 hsa-miR-6852-5p hsa-miR-142-3p hsa-miR-595 hsa-miR-877-5p hsa-miR-367-5p hsa-miR-372-3p hsa-miR-548ae-5p hsa-miR-6508-5p hsa-miR-548f-5p hsa-miR-548p hsa-miR-1180-5p hsa-miR-26a-5p hsa-miR-1285-3p hsa-miR-5685
hsa-miR-545-3p hsa-miR-4504 hsa-miR-106a-3p hsa-miR-1225-5p hsa-miR-3120-3p hsa-miR-4656 hsa-miR-7157-5p hsa-miR-1237-5p hsa-miR-3658 hsa-miR-3180 hsa-miR-4742-3p hsa-miR-4311 hsa-miR-6864-3p hsa-miR-5698 hsa-miR-6830-5p hsa-miR-4280 hsa-miR-4524a-3p hsa-miR-1913 hsa-miR-3924 hsa-miR-3672 hsa-miR-30a-3p hsa-miR-873-5p hsa-miR-4330 hsa-miR-5706 hsa-miR-7160-5p
hsa-miR-4733-5p hsa-miR-4633-3p hsa-miR-4508 hsa-miR-924 hsa-miR-542-3p hsa-miR-320c hsa-miR-29c-3p hsa-miR-548n hsa-miR-8054 hsa-miR-3126-5p hsa-miR-16-5p hsa-miR-512-5p hsa-miR-365b-3p hsa-miR-4672 hsa-miR-6797-5p hsa-miR-6736-3p hsa-miR-4766-3p hsa-miR-6755-5p hsa-miR-6086 hsa-miR-514a-3p hsa-miR-98-5p hsa-miR-149-3p hsa-miR-615-3p hsa-miR-6501-5p hsa-miR-452-3p
hsa-miR-552-5p hsa-miR-133a-3p hsa-miR-99a-5p hsa-miR-30d-5p hsa-miR-302a-5p hsa-miR-4501 hsa-miR-378i hsa-miR-6885-3p hsa-miR-4524a-5p hsa-miR-4424 hsa-miR-3187-5p hsa-miR-4638-3p hsa-miR-4719 hsa-miR-4706 hsa-miR-921 hsa-miR-3911 hsa-miR-4735-3p hsa-miR-149-5p hsa-miR-4714-5p hsa-miR-548j-5p hsa-miR-485-5p hsa-miR-6809-3p hsa-miR-7854-3p hsa-miR-4791 hsa-miR-432-3p
hsa-miR-378h hsa-miR-3909 hsa-miR-3691-3p hsa-miR-376a-3p hsa-miR-3129-5p hsa-miR-4786-5p hsa-miR-21-5p hsa-miR-147a hsa-miR-4723-3p hsa-miR-144-3p hsa-miR-346 hsa-miR-513a-3p hsa-miR-95-5p hsa-miR-1301-3p hsa-miR-4451 hsa-miR-520h hsa-miR-6719-3p hsa-miR-5003-3p hsa-miR-489-3p hsa-miR-4287 hsa-miR-448 hsa-miR-664a-5p hsa-miR-204-5p hsa-miR-196b-5p hsa-miR-126-3p
hsa-miR-30b-3p hsa-miR-9-3p hsa-miR-195-5p hsa-miR-141-5p hsa-miR-222-3p hsa-miR-125b-5p hsa-miR-5692a hsa-miR-3908 hsa-miR-574-5p hsa-miR-1267 hsa-miR-1908-5p hsa-miR-3622a-3p hsa-miR-4251 hsa-miR-548ak hsa-miR-939-3p hsa-miR-139-5p hsa-miR-146b-3p hsa-miR-4653-5p hsa-miR-548ad-5p hsa-miR-6721-5p hsa-miR-185-3p hsa-miR-1228-3p hsa-miR-21-3p hsa-miR-188-3p hsa-let-7d-5p
hsa-miR-4695-5p hsa-miR-6891-3p hsa-miR-3941 hsa-miR-3622b-5p hsa-miR-4517 hsa-miR-92b-3p hsa-miR-106b-5p hsa-miR-155-5p hsa-miR-6883-5p hsa-miR-6852-3p hsa-miR-130b-3p hsa-miR-6772-5p hsa-miR-2117 hsa-miR-944 hsa-miR-3130-5p hsa-miR-4436b-5p hsa-miR-632 hsa-miR-5693 hsa-miR-6773-3p hsa-miR-26b-5p hsa-miR-548ar-5p hsa-miR-4690-3p hsa-miR-6090 hsa-miR-6844 hsa-miR-514b-3p
hsa-miR-182-5p hsa-miR-25-3p hsa-miR-335-3p hsa-miR-637 hsa-miR-130a-5p hsa-miR-567 hsa-miR-34a-5p hsa-miR-103a-3p hsa-miR-582-5p hsa-miR-6867-3p hsa-miR-3606-5p hsa-miR-6804-3p
